Organism: Danio rerio
Source: Alliance of Genome Resources disease annotations
Evidence codes: IEA electronic annotation

Associated genes (19):
- kdr (kinase insert domain receptor (a type III receptor tyrosine kinase)): implicated via orthology, IEA based on KDR (Hsa)
- gstm.1 (glutathione S-transferase mu, tandem duplicate 1): implicated via orthology, IEA based on GSTM1 (Hsa)
- mhc2daa (major histocompatibility complex class II DAA gene): implicated via orthology, IEA based on HLA-DQA1 (Hsa)
- gstt1b (glutathione S-transferase theta 1b): implicated via orthology, IEA based on GSTT1 (Hsa)
- hsp70.3 (heat shock cognate 70-kd protein, tandem duplicate 3): implicated via orthology, IEA based on HSPA1L (Hsa)
- gstm.2 (glutathione S-transferase mu tandem duplicate 2): implicated via orthology, IEA based on GSTM1 (Hsa)
- gstp1.2 (glutathione S-transferase pi 1.2): implicated via orthology, IEA based on GSTP1 (Hsa)
- hsp70l (heat shock cognate 70-kd protein, like): implicated via orthology, IEA based on HSPA1L (Hsa)
- gstt1a (glutathione S-transferase theta 1a): implicated via orthology, IEA based on GSTT1 (Hsa)
- gstp1.1 (glutathione S-transferase pi 1.1): implicated via orthology, IEA based on GSTP1 (Hsa)
- si:zfos-411a11.2 (si:zfos-411a11.2): implicated via orthology, IEA based on CYP2C19 (Hsa)
- il1fma (interleukin-1 family member A): implicated via orthology, IEA based on IL1RN (Hsa)
- zgc:123107 (zgc:123107): implicated via orthology, IEA based on HLA-DQA1 (Hsa)
- il1b (interleukin 1, beta): implicated via orthology, IEA based on IL1B (Hsa)
- hsp70.1 (heat shock cognate 70-kd protein, tandem duplicate 1): implicated via orthology, IEA based on HSPA1L (Hsa)
- mhc2dga (major histocompatibility complex class II DGA gene): implicated via orthology, IEA based on HLA-DQA1 (Hsa)
- si:busm1-194e12.8 (si:busm1-194e12.8): implicated via orthology, IEA based on HLA-DQA1 (Hsa)
- cyp2y3 (cytochrome P450, family 2, subfamily Y, polypeptide 3): implicated via orthology, IEA based on CYP2C19 (Hsa)
- hspa1b (heat shock protein family A (Hsp70) member 1B): implicated via orthology, IEA based on HSPA1L (Hsa)

Further genes annotated to more specific terms (64):
- alox5a (arachidonate 5-lipoxygenase a)
- alox5b.1 (arachidonate 5-lipoxygenase b, tandem duplicate 1)
- alox5b.2 (arachidonate 5-lipoxygenase b, tandem duplicate 2)
- alox5b.3 (arachidonate 5-lipoxygenase b, tandem duplicate 3)
- bfb (complement component bfb)
- c3a.1 (complement C3a, tandem duplicate 1)
- c3a.2 (complement C3a, tandem duplicate 2)
- c3a.3 (complement C3a, tandem duplicate 3)
- c3a.4 (complement C3a, tandem duplicate 4)
- c3a.6 (complement C3a, tandem duplicate 6)
- c3b.1 (complement C3b, tandem duplicate 1)
- c3b.2 (complement C3b, tandem duplicate 2)
- cacng6a (calcium voltage-gated channel auxiliary subunit gamma 6a)
- cacng6b (calcium voltage-gated channel auxiliary subunit gamma 6b)
- ccr11.1 (chemokine (C-C motif) receptor 11.1)
- cfb (complement factor B)
- cfbl (complement factor b, like)
- clu (clusterin)
- cysltr1 (cysteinyl leukotriene receptor 1)
- cysltr2a (cysteinyl leukotriene receptor 2a)
- cysltr2b (cysteinyl leukotriene receptor 2b)
- fancc (FA complementation group C)
- il4 (interleukin 4)
- lta (lymphotoxin alpha (TNF superfamily, member 1))
- ltc4s (leukotriene C4 synthase)
- mhc1uba (major histocompatibility complex class I UBA)
- mhc1uma (major histocompatibility complex class I UMA)
- mhc1zba (major histocompatibility complex class I ZBA)
- mhc1zca (major histocompatibility complex class I ZCA)
- mhc1zda (major histocompatibility complex class I ZDA)
- mhc1zea (major histocompatibility complex class I ZEA)
- mhc1zfa (major histocompatibility complex class I ZFA)
- mhc1zja (major histocompatibility complex class I ZJA)
- mhc2d8.45b1 (major histocompatibility complex class II d8.45b1)
- mhc2dab (major histocompatibility complex class II DAB gene)
- mhc2dbb (major histocompatibility complex class II DBB gene)
- mhc2dcb (major histocompatibility complex class II DCB gene)
- mhc2dgb (major histocompatibility complex class II DGB gene)
- nfkbiz (nuclear factor of kappa light polypeptide gene enhancer in B-cells inhibitor, zeta)
- nos2a (nitric oxide synthase 2a, inducible)
- nos2b (nitric oxide synthase 2b, inducible)
- nudt15 (nudix (nucleoside diphosphate linked moiety X)-type motif 15)
- ptger2a (prostaglandin E receptor 2a (subtype EP2))
- ptger2b (prostaglandin E receptor 2b (subtype EP2))
- ptger3 (prostaglandin E receptor 3 (subtype EP3))
- ptger4a (prostaglandin E receptor 4 (subtype EP4) a)
- ptger4b (prostaglandin E receptor 4 (subtype EP4) b)
- ptger4c (prostaglandin E receptor 4 (subtype EP4) c)
- ptgfr (prostaglandin F receptor (FP))
- ptgir (prostaglandin I2 receptor)
- ptgs2a (prostaglandin-endoperoxide synthase 2a)
- ptgs2b (prostaglandin-endoperoxide synthase 2b)
- si:cabz01093077.1 (si:cabz01093077.1)
- tap2a (transporter associated with antigen processing, subunit type a)
- tap2c (transporter associated with antigen processing, subunit type c)
- tap2t (transporter associated with antigen processing, subunit type t, teleost specific)
- tbx21 (T-box transcription factor 21)
- tbxa2r (thromboxane A2 receptor)
- tnfa (tumor necrosis factor a (TNF superfamily, member 2))
- tnfb (tumor necrosis factor b (TNF superfamily, member 2))
- tpmt.1 (thiopurine S-methyltransferase, tandem duplicate 1)
- tpmt.2 (thiopurine S-methyltransferase, tandem duplicate 2)
- vdra (vitamin D receptor a)
- vdrb (vitamin D receptor b)

Disease: drug allergy
An allergic disease that is triggered by a drug.
Identifier: DOID:0060500
Synonyms: Drug Allergies; Drug Hypersensitivities; Drug Hypersensitivity
Parent terms: is a allergic disease; is a Drug-Related Side Effects and Adverse Reactions
Child terms with annotated genes: aspirin allergy (1); poor metabolism of thiopurines (3); aspirin-induced respiratory disease (44); Drug Eruptions (32)
